PMC3526425-1471-2164-13-572-S3.xlsx-STAT6-STAT6 STAT6
Homo sapiens, Enrichr library Rummagene transcription factors

Study: PMC3526425
Set type: gene sets mined from supplementary tables of open-access papers
Resource: https://rummagene.com/

Genes (937):
A1BG AAGAB ABCC5 ABI1 ABLIM1 ACOXL ACP3 ACTA1 ADAMTS12 ADAMTSL2 ADAMTSL3 ADAT1 ADIPOR2 ADM ADPGK AFF1 AFMID AGRP AGT AGTRAP AIM2 AK3 AK7 ALDH16A1 ALOX12
ALOX5AP AMH AMN1 ANAPC4 ANK1 ANKRD28 ANKRD33B ANKRD53 ANKS4B ANO6 AP1G1 AP1G2 AQP4 ARF1 ARHGAP45 ARHGEF10 ARHGEF16 ARL11 ARL6 ARMC10 ARMC5 ARRDC5 ARSB ASTE1 ATAD1
ATAD5 ATG4C ATP10A ATP5F1E ATP5F1EP2 ATP6V1C2 ATP6V1F ATP6V1G3 ATP8A2 ATP8B3 ATXN7L2 AVPR2 B3GALNT1 B4GALT3 BACH2 BAG3 BANF1 BARHL2 BATF3 BCAR1 BCAT2 BCL2L13 BCLAF1 BECN1 BET1
BIRC5 BIRC6 BMP7 BSPH1 BST2 BTBD1 C1D C1QL4 C1QTNF6 C2CD4A C2CD4C CA13 CABIN1 CABLES2 CACNB4 CAD CALB1 CALM2 CAMK2A CAMTA1 CAP1 CAPN11 CARS1 CASP4 CASP5
CBLN3 CCAR2 CCDC125 CCDC42 CCL2 CCNA1 CCNB1IP1 CCND1 CCND2 CCR1 CCR9 CCT8 CD33 CD38 CD3E CD40 CD40LG CD46 CD63 CD99 CDC20 CDC26 CDC7 CDH12 CDK5R1
CDKAL1 CDKN1A CDYL CEACAM21 CEP162 CEP290 CES5A CFAP74 CHAMP1 CHCHD6 CHFR CHID1 CHKA CHRNA5 CHURC1 CIB1 CISH CITED4 CLCA1 CLCNKA CLCNKB CLDN8 CLEC1B CLPB CNNM2
COA4 COASY COG7 COL6A2 COPG2 COX10 COX15 CPEB3 CPNE1 CPNE7 CPSF7 CREB3L1 CRISPLD1 CRK CSRP3 CST11 CST6 CSTF2T CTNNA3 CTSC CTSO CTSZ CUTC CUZD1 CWC25
CWH43 CXCL11 CXCR2 CYP1B1 DBT DCAF13 DCBLD2 DCLRE1C DCP2 DCTPP1 DCX DDB2 DDOST DDX23 DDX55 DDX56 DEK DENND5B DENND6B DFFB DHX38 DNAH12 DNAH14 DNAH3 DNAH7
DNAJA3 DNAJC9 DOCK10 DPAGT1 DPY19L4 DSP DYNC1I2 DYNLL2 DYNLT2 DZIP3 ECEL1 ECT2L EDEM2 EDEM3 EFCAB3 EFCC1 EHD3 EID2B EID3 EIF1 EIF1AD EIF1AX EIF1AY EIF3C EIF3CL
EIF3E EIF3I EIF4ENIF1 EIF4G3 ELL ELOC ELOVL6 ELP3 ENTPD6 ENY2 ERGIC2 ERP27 ETV6 EXO1 EXO5 EXOSC10 EXPH5 EXT1 EYA4 F2RL1 FAH FAM107B FAM32A FAM78A FANCM
FAT4 FBLN5 FBLN7 FBP1 FBXL13 FBXO2 FBXO44 FGF4 FGFR2 FKBP14 FKBP1A FKBP1C FKBP4 FKBPL FLOT1 FLRT2 FNDC3A FNTA FOXA3 FSD2 FUBP3 FYRD1 FZD10 FZD5 GABARAP
GAD2 GALNT10 GAPDHS GAR1 GARIN5B GART GAS1 GCLM GCSAM GDF15 GEN1 GFRA2 GIPC1 GJA10 GJB3 GLB1L3 GLIPR2 GLRA3 GLYR1 GMDS GMPPB GNA14 GNB2 GNG7 GOLGA2
GOLGB1 GPATCH4 GPCPD1 GPD1L GPM6B GPR153 GPR39 GPR85 GPSM2 GRIA2 GSK3A GTF2IRD2 GTF2IRD2B GTF3C3 GTPBP8 GZMB GZMH H2AC4 H2AC8 H6PD HAO2 HAUS2 HCCS HCN4 HDAC7
HEATR1 HEATR6 HEBP2 HELB HELZ HGFAC HINFP HMGB1 HMMR HNRNPA3 HNRNPH1 HNRNPR HOXA1 HPS1 HSP90B1 HSP90B2P HSPE1 HYAL1 IARS2 ICAM1 IFI35 IFT20 IFT22 IFT88 IGBP1
IGBP1C IL10RB IL12A IL2RA IL2RB INCA1 ING3 INO80 INSIG1 INTS8 IPO8 IQCE IQCH IRAK1 IRAK4 IRF2BP1 IRF7 IRF8 IRGQ IRS1 ISOC2 ITIH4 ITPK1 IWS1 IZUMO1
KARS1 KCNA6 KCND3 KCNE5 KDM6A KDM8 KEAP1 KHDRBS1 KHNYN KIAA0040 KIAA0586 KIAA1143 KIF15 KIF1C KIF24 KIF2A KIF3C KIR2DL1 KIR2DL2 KIR2DL3 KIR2DL4 KIR2DL5A KIR2DL5B KIR2DP1 KIR2DS1
KIR2DS2 KIR2DS3 KIR2DS4 KIR2DS5 KIR3DL1 KIR3DL2 KIR3DL3 KIR3DP1 KIR3DS1 KLHDC4 KNL1 KRABD3 KRT71 LATS2 LBX2 LCMT1 LCMT2 LDHAL6A LDHAL6B LENG9 LHCGR LIAS LIF LLGL2 LMNB1
LMO7 LMOD1 LMX1A LONRF3 LOXL2 LPO LPP LRFN2 LRP5 LRP6 LRRC57 LRRC61 LRRFIP1 LRRN4 LRRTM2 LSR LY6G6D LYNX1 LYNX1-SLURP2 MAGOH MAK16 MAN2C1 MAPDA MAPK10 MAPK11
MAPK3 MARCHF5 MASTL MBD5 MBD6 MCAM MCM3 MCM6 MEPCE METTL13 METTL3 MGAT1 MGAT2 MICAL1 MIER3 MITD1 MLF2 MLX MNDA MNT MOB3C MON1B MOXD1 MPHOSPH8 MRGPRX2
MRGPRX3 MRPL28 MRPL30 MRPL32 MRPL42 MRPS14 MRPS18A MT1X MT2A MTERF1 MTHFS MTIF2 MTM1 MTPAP MTSS1 MVB12A MYCL MYCLP1 MYD88 MYO5B MYOD1 NAA35 NAA38 NABP2 NAPA
NAV2 NCF1 NCF1B NCF1C NCOA5 NDEL1 NDFIP2 NDST1 NDST2 NDUFA12 NDUFA9 NDUFB7 NDUFC2 NDUFC2-KCTD14 NEIL2 NEK11 NEK9 NFATC4 NFKB2 NGRN NIFK NIPSNAP3A NIPSNAP3B NKG7 NLGN3
NLRP6 NMI NOP53 NPC1 NPDC1 NPRL2 NPTN NRCAM NRIP3 NRSN2 NSFL1C NSMCE1 NSUN5 NSUN5P2 NTAQ1 NUDCD2 NUDT2 NUDT6 NUP153 OIT3 OR5I1 OR5M3 OR5T1 OR8B12 OR9Q1
ORAI1 ORC1 ORC4 ORC6 OSGIN2 OTOR OVOL2 PALS1 PAPSS2 PARP14 PCDHA13 PCDHGA3 PCSK7 PDCD2L PDE6B PDGFB PDHA1 PDLIM1 PDPK1 PDPK2P PDS5B PDSS1 PDZK1IP1 PEX14 PGF
PGK1 PGPEP1 PGRMC2 PHC3 PHKB PHLDA3 PHYKPL PIGQ PIGT PIH1D2 PIK3R1 PIM2 PIMREG PIP5K1A PKN3 PLAAT3 PLCL1 PLD4 PLEKHA8 PLEKHA8P1 PLP1 PLSCR1 PLSCR4 PNISR POLA1
POLE2 POLM POLR2F POLR2I POLR3B POLR3C PPP4R3B PRAG1 PRDM11 PRDM5 PRELID2 PRICKLE2 PRKAA1 PRL PRPF4 PRRC2C PRSS1 PRSS2 PRSS3 PRSS3P2 PSIP1 PSMA2 PSMA8 PSMC3 PSMD3
PSRC1 PTAR1 PTCD3 PTGES2 PTK6 PURB PUS3 PUS7L PWP2 PYGO2 PYHIN1 RAB20 RAB26 RAB9B RABEPK RAD51C RALA RANGRF RAPGEF5 RBM12 RBM17 RBM3 RBM42 RBM7 RCSD1
RDH11 REEP2 REPS1 RFC2 RGS11 RHBDL1 RHCE RHD RHPN1 RICTOR RIMKLB RIMS3 RMND5A RNF115 RNPC3 RNPEP ROBO1 ROR1 RPAIN RPAP1 RPL18A RPL28 RPL8 RPL9 RPLP2
RPS21 RPS9 RSL1D1 RTKN RWDD1 SACK1G SAMD12 SAMD13 SART1 SAV1 SCAF1 SCAF11 SCN1B SCN9A SCRIB SDHAF2 SDR39U1 SEC24B SEC61G SELENOP SEMA4B SERGEF SERINC5 SERTAD3 SETMAR
SFT2D1 SH2D1B SH3GLB1 SH3RF3 SHISA2 SHMT1 SHTN1 SIGLEC15 SIGLEC6 SIM2 SIVA1 SKI SLC12A2 SLC15A1 SLC15A5 SLC17A6 SLC1A6 SLC22A14 SLC22A4 SLC25A1 SLC25A18 SLC25A44 SLC25A51 SLC25A52 SLC27A3
SLC35B3 SLC35C1 SLC35D2 SLC35G3 SLC35G4 SLC35G5 SLC35G6 SLC38A10 SLC38A5 SLC40A1 SLC45A1 SLC47A1 SLC47A2 SLC49A3 SLC6A3 SLC7A2 SLC9B2 SLCO6A1 SLFNL1 SMC6 SMCR8 SMG1 SMPD4 SND1 SNRNP27
SNX13 SNX29 SNX29P2 SOCS1 SOCS3 SON SP100 SP140 SP140L SPATA19 SPATC1 SPINT2 SREK1IP1 SRRM1 ST6GALNAC2 STAB2 STARD9 STK36 STX3 STXBP3 SUCLG1 SUGT1 SULT1A1 SULT1A2 SULT1A3
SULT1A4 SUPT4H1 SYF2 SYMPK SYNGR1 SYNGR4 TADA3 TAF15 TAF1B TAF1D TAF4B TALDO1 TANC1 TARS1 TAS2R38 TBC1D19 TBC1D31 TBL1XR1 TBL2 TBXT TCAF2 TCAF2C TCF12 TEP1 TEX12
TEX14 TEX2 THAP12 THBD THEM4 THOC7 TIAL1 TIMM9 TIPE2 TJP1 TK1 TLR3 TMEFF2 TMEM107 TMEM109 TMEM126B TMEM143 TMEM144 TMEM154 TMEM204 TMEM214 TMEM43 TMEM59 TMEM69 TMOD3
TMSB10 TMX3 TNIP2 TONSL TOR3A TP53INP2 TPMT TPX2 TRAK1 TRIM15 TRIM34 TRIM6 TRMU TRPV5 TSHB TSSK4 TTC14 TTC9C TTLL8 TUBD1 TXN2 TXNL4B UBB UBE2L3 UBE2L5
UBR1 UBR7 UBXN8 UCP3 UHRF2 ULK2 UNK UNKL UQCRQ UTP11 UTS2B UXT VAMP4 VCAN VCF1 VDAC2 VIPR2 VPS13B VPS33B VPS35 VPS37B VRK1 VSX2 WARS2 WASHC2A
WASHC2C WASHC5 WDR20 WDR45 XKR6 XPC XPOT YARS1 YME1L1 YTHDC2 ZBED4 ZBTB2 ZBTB34 ZBTB37 ZBTB42 ZC3H7B ZC3HAV1 ZCCHC10 ZCCHC8 ZCWPW1 ZFAND4 ZFP3 ZFP36 ZFP62 ZFYVE16
ZNF112 ZNF117 ZNF213 ZNF221 ZNF235 ZNF25 ZNF260 ZNF267 ZNF284 ZNF286A ZNF286B ZNF354B ZNF367 ZNF410 ZNF431 ZNF454 ZNF490 ZNF551 ZNF582 ZNF592 ZNF595 ZNF622 ZNF655 ZNF687 ZNF708
ZNF716 ZNF718 ZNF726 ZNF728 ZNF732 ZNF836 ZNF841 ZNF90 ZPBP2 ZSCAN2 ZSCAN22 ZYX
